Organism: Homo sapiens
Source: Harmonizome dataset GO Molecular Function Annotations 2015
Set type: molecular function

Genes (16):
- EBF1 (EBF transcription factor 1)
- EHMT1 (euchromatic histone lysine methyltransferase 1)
- EHMT2 (euchromatic histone lysine methyltransferase 2)
- GATA1 (GATA binding protein 1)
- GATA2 (GATA binding protein 2)
- HMGA2 (high mobility group AT-hook 2)
- LEF1 (lymphoid enhancer binding factor 1)
- MBD2 (methyl-CpG binding domain protein 2)
- PAX2 (paired box 2)
- SRRM2 (serine/arginine repetitive matrix 2)
- TAF9 (TATA-box binding protein associated factor 9)
- THAP7 (THAP domain containing 7)
- U2AF2 (U2 small nuclear RNA auxiliary factor 2)
- WT1 (WT1 transcription factor)
- ZXDA (zinc finger X-linked duplicated A)
- ZXDC (ZXD family zinc finger C)

Set: c2h2 zinc finger domain binding
Interacting selectively and non-covalently with a C2H2-type zinc finger domain of a protein. The C2H2 zinc finger is the classical zinc finger domain, in which two conserved cysteines and histidines co-ordinate a zinc ion. (Gene Ontology, GO_0070742)
Link: http://amigo.geneontology.org/amigo/term/GO:0070742
